Gene set: NR4A2 human tf ARCHS4 coexpression
Species: Homo sapiens
Database: Enrichr library ARCHS4 TFs Coexp
Set type: genes whose expression correlates most with the named gene across public RNA-seq samples
Resource: http://amp.pharm.mssm.edu/archs4

Genes (299):
ANKRD20A1, IL10RA, HSP90AB6P, GZF1, DOCK10, ARAP2, FAM91A3P, EN1, PLCB2, RHOB, NR4A3, NFATC2, YPEL5, CTD-2207O23.3, CREBBP, RALGDS, EVL, NLRC5, TAMALIN, LIN52, DUSP1, SAMSN1, IER2, MYLIP, HLA-DPA1,
CD6, PARVG, EIF1, PRDM2, JUN, MLLT6, JMJD1C, RGCC, ARL4C, FAM76B, ZNF331, ITSN2, CXCR4, IRF2BP2, TOX2, TCF7, FMNL1, NFKBIA, TCP11X1, TMCC3, RFPL3, RP11-331F4.1, BTG1, AKNA, EN2,
SNRK, NLRP3, CHMP1B, ZFAND5, EPC1, PRDM1, RNF125, GFRA1, LRRTM1, AC009950.1, TRIB1, BTG2, CD5, SRSF5, PELI1, EGR3, CNOT6L, KCNJ6, OSM, PDCD1, PAG1, LAG3, MCL1, CCM2L, PPP1R15B,
KLF6, PTPN7, FOS, CELF4, RP11-632K20.7, ADH5P4, NFATC1, CAMK2N1, SH3TC1, FBRS, DENND1C, SNAI1, CLEC4F, CTD-2575K13.6, HLA-DQB1, CHD1, B3GNT5, WT1, RP11-164H5.1, SFMBT2, KBTBD8, BHLHE40, SYNE3, PIK3R1, ID2,
PHF1, PER1, KDM6B, NPIPB3, AP000593.6, ZC3H12A, C17orf107, PPP1R15A, REL, CIITA, AC026271.5, SH2B3, TSC22D3, ZBTB10, EGR2, PSTPIP1, SELENOK, TRERF1, PRKY, ARHGAP4, MAP3K8, CYLD, ARID5A, NLRC3, SPATA13,
PTGFR, FOXA2, HLA-DPB1, RALYL, BHLHE41, PHF11, CD28, KLF2, ZFP36, PLK3, ARRDC2, SFRP5, RGS1, SMARCA2, NFKBID, TH, RPL7AP14, HTATSF1P2, CYTH1, HSPA1A, CH507-42P11.8, PLEKHM1P1, ICOSLG, PTGS2, CSF2,
SF1, GPRIN3, LRRC37A15P, YBX1P2, HBEGF, LGALS14, HIPK1, CCL3L3, RTP5, USP36, SHISA6, AOAH, ZFP36L1, ADCY7, AKAP13, FCAR, CORO7, SOCS3, NR4A1, CCDC88C, CRTC3, PBX1, SYTL3, KLF4, FOSL2,
PFKFB3, MAF, MEF2D, ZFP36L2, NFKB1, CD83, NRROS, ITPKB, MYADM, IQCN, CEP85L, ELF1, RILPL2, HECA, ZC3H12D, OLR1, SETD1B, KCNK4, DUSP8, CD4, GADD45B, RORA, EP300, CHD2, WHAMM,
NFKBIZ, RP11-470B22.1, ERN1, TNFAIP3, GPC2, SH2D3A, OTUD1, EVI2A, ARHGEF1, TSPOAP1, RASSF5, DNAH1, RP11-437B10.1, SDR42E2, EGR4, GPR183, CES5AP1, DNAJB1, ANKRD44, ITPRIP, RNF19A, IQCJ, ATXN7, TIPARP, SPOCK2,
CCL4L2, CXCR5, PNRC1, JOSD1, GPCPD1, ZAP70, FOXP2, STK17B, GXYLT1P6, RUNDC3B, ITK, DDX3Y, FOXD4L6, RASAL3, TREH, DUSP2, SGK1, LENG8, CREM, TIMD4, NCKAP1L, YPEL2, RGS2, NPIPB5, GPR34,
ATF3, TLE3, CYTIP, PITX3, KLF10, CSRNP1, RUNX3, CLK1, EGR1, GCH1, JUNB, ICOS, PDE4B, RELT, AC254952.1, RP11-574K11.31, STMN2, PDE4D, JUND, SIK1, PTPRE, STX11, CH17-8C20.5, RP11-488L18.4, BEX5,
ETV3, CHMP4BP1, RP11-404O13.4, IL18BP, RASGEF1B, RNF139, TMC8, CLEC2B, SMAD7, GNA13, RNF166, IL11RA, KDM2A, KLF3, ITGAL, MIMS3P, CBX4, AHR, ATG2A, LCP2, DOCK2, CASP8, PRKCH, IRS2
